Organism: Rattus norvegicus
Source: SMPDB, Enrichment Map gene sets
Note: members projected from human orthologs

Genes (29):
- Atp1a1 (ATPase Na+/K+ transporting subunit alpha 1)
- Atp1a2 (ATPase Na+/K+ transporting subunit alpha 2)
- Atp1a3 (ATPase Na+/K+ transporting subunit alpha 3)
- Atp1a4 (ATPase Na+/K+ transporting subunit alpha 4)
- Atp1b1 (ATPase Na+/K+ transporting subunit beta 1)
- Atp1b2 (ATPase Na+/K+ transporting subunit beta 2)
- Atp1b3 (ATPase Na+/K+ transporting subunit beta 3)
- Clcnkb (chloride voltage-gated channel Kb)
- Fxyd2 (FXYD domain-containing ion transport regulator 2)
- Nr3c2 (nuclear receptor subfamily 3, group C, member 2)
- Scnn1a (sodium channel epithelial 1 subunit alpha)
- Scnn1b (sodium channel epithelial 1 subunit beta)
- Scnn1g (sodium channel epithelial 1 subunit gamma)
- Slc12a1 (solute carrier family 12 member 1)
- Slc12a3 (solute carrier family 12 member 3)
- Slc12a6 (solute carrier family 12, member 6)
- Slc14a2 (solute carrier family 14 member 2)
- Slc1a1 (solute carrier family 1 member 1)
- Slc22a2 (solute carrier family 22 member 2)
- Slc22a6 (solute carrier family 22 member 6)
- Slc38a4 (solute carrier family 38, member 4)
- Slc3a1 (solute carrier family 3 member 1)
- Slc3a2 (solute carrier family 3 member 2)
- Slc6a20a (solute carrier family 6 member 20a)
- Slc7a5 (solute carrier family 7 member 5)
- Slc7a6 (solute carrier family 7 member 6)
- Slc7a7 (solute carrier family 7 member 7)
- Slc7a8 (solute carrier family 7 member 8)
- Slc7a9 (solute carrier family 7 member 9)

Pathway: Blue Diaper Syndrome
Identifier: SMP0000583
